Organism: Homo sapiens
Source: Harmonizome dataset Pathway Commons Protein-Protein Interactions
Set type: interacting protein
Association: protein-protein associations from low-throughput or high-throughput protein-protein interaction data
Measurement: association by data aggregation

Genes (481):
NEDD1, TELO2, VPS35, PPIA, COG5, ARFRP1, TBC1D1, ATP6V1B2, GRTP1, CHMP5, ATP6V1C2, YIF1A, ABI1, KHDRBS1, EXPH5, ARL2, GNAQ, MAP1S, PRKAR2A, SEPTIN7, ARHGEF26, PITPNM1, RHOA, TRAPPC4, GADD45GIP1,
LAMP1, CPLX1, XPO4, MAPKAPK2, SMAD4, CDK1, MOB1B, RUFY1, VPS36, VAMP3, EXOC4, ZW10, AP1S1, MVB12A, SNAP29, OXSR1, AGK, GALC, GOSR2, RAB5A, CDC42SE2, HTT, ARFGEF2, DYNLL1, RINT1,
RANBP1, SMC4, RPS6KA5, STX4, HOOK1, VAC14, RABL2A, DNM1L, LAMTOR3, SEPTIN10, TAP1, PSAP, BLOC1S4, VPS4B, CDC42BPG, ECSIT, PTP4A1, EPB41L5, CALM1, TAGLN2, MON2, SNTB2, OSBPL3, SCAMP3, SCAMP2,
SNX9, MCM2, SPC25, SNAP23, PDCD4, ATP6V1D, RAB13, RAP1A, RHEB, PACSIN2, CLN5, TAOK1, VTA1, AP3D1, SNAPIN, PLEKHA1, FGD4, TNK1, HLA-B, DOCK1, PTPN6, RAB17, NKIRAS2, VPS16, RAB2A,
SHD, TAOK3, STXBP3, LYN, ERGIC1, ITPK1, VPS4A, NAGLU, TBC1D4, ANXA9, KIF11, SNF8, TGFBRAP1, GOLPH3L, RAB21, DYNC1LI1, SEPTIN9, PLA2G4A, GPRC5A, USE1, WASHC5, STOML2, METTL9, STX5, SCAMP1,
SEC61G, NCAPG, STAM, CLPB, RAB43, NEU1, GOLIM4, VPS33A, RHOT2, ATP6V1E1, SCYL1, PSEN1, USP9X, STX12, UBC, YKT6, MAP2K2, SNX8, LSG1, SDF4, PPT1, ILK, SEC61A1, SKP1, PLIN3,
GOLT1B, VPS26A, HAUS1, STAT5A, ATR, AP2M1, MTOR, CDC23, RAB20, CHMP4A, SMC1A, PPP2R1B, FGD3, MAP2K4, NF1, RAB8A, COPZ1, ROCK1, VPS52, FIG4, GOLGA7, SNX14, RAB35, NRAS, STAT5B,
SNX2, USP54, ARAP3, SACM1L, SNX6, FLII, CISD2, BAIAP2, RAB5B, RHOF, SNX13, TM9SF1, ARHGAP17, CDC42, FERMT1, AP2A2, SGK3, STAT1, CTSA, PCTP, RAC1, NF2, APPL2, ADRM1, UBB,
GBA1, ATP6V1H, ZWILCH, HOOK2, NAPA, TXLNA, TMED1, FNBP1L, BLOC1S1, SLC30A9, CHP1, VPS51, COG4, DGKQ, MAPK14, PTPN9, SNX27, TAP2, WASHC4, DIAPH1, TTI1, ARL5A, VPS28, RBX1, GOPC,
STK39, DOCK5, SEC61B, OSBPL8, NEK6, ATG3, RPS6KA4, SNX4, SMC3, ERLIN2, ARHGEF1, ARFGEF1, RHOT1, USO1, BLOC1S2, SH3GLB1, SNX3, ABR, RAB3GAP2, LANCL1, NCSTN, SNX17, ARL8B, RIN1, VPS37B,
MVP, ARCN1, PLEKHF2, VPS25, SELENBP1, PCYOX1, TSG101, DTNBP1, GM2A, SYNJ2BP, NAPG, ANKFY1, SIGMAR1, IRF9, VPS11, RAB7A, ANAPC7, MAD2L1, SNX7, ATP6V0C, ERBIN, AP3B1, HGS, RAB1A, KIF5B,
ARHGAP1, STAT6, DUSP3, SEPTIN2, NIBAN2, PHLDA3, RB1, GNA11, TTC19, SH3BP1, NUDC, NAAA, PIK3R1, EXOC3, PTK2, CKAP5, MAPK8, PPP2R2A, UBA52, DYNC1LI2, CLASP2, ELMO3, PRKAG1, ERBB3, STK38,
GTPBP1, CLCN7, RPS27A, NSF, STAT3, SCARB2, MAPK3, CSNK2A2, VPS18, TSC1, TBC1D17, DOP1B, MAP2K3, PICK1, MYO6, KLC2, STX17, NEK9, EGFR, CDK11A, LIN7C, ACSF2, CAB39, EPHB2, MAPK1,
CDK5, SEPTIN11, RAB1B, URGCP, CIB1, SYK, ARF6, CDIPT, OSBP, MOSPD2, ARHGEF2, TLN1, BCAP31, PTPN1, STARD7, RSU1, RANGAP1, EHD4, CASK, TRAPPC5, RAB9A, AP3M1, RRAS2, EHD1, RALB,
CHEK1, NXN, GSK3B, ATP6V1A, TRIM28, WASH2P, EXOC5, SEC22B, EXOC6, JAK1, TBC1D9B, SMAD2, ARL6IP1, EPB41L2, VRK1, VAPB, SNX15, VPS33B, AP2B1, SCAMP4, RHOG, ZFPL1, PRKDC, RMND1, TUBGCP2,
STX3, ELOF1, PLEK2, PDZD8, PTK2B, TBC1D15, ERGIC2, SNX12, VASP, COPB2, ARL15, XPOT, STXBP2, ARHGAP8, PIK3R4, SH2D3A, STEAP3, STX7, CALR, SEPTIN8, PMF1, USP8, KLC1, RRAS, AP3S1,
BIN1, RPS6KA3, VPS29, DYNC1I2, SNX5, ANXA6, LAMP2, SEL1L, PDS5A, GAPVD1, ARAF, SNX1, EXOC1, MAPK13, GDI2, REPS1, PDS5B, PRKAA1, EXOC7, AP2A1, PITPNA, WLS, SCFD2, VPS45, OSBPL11,
SEC31A, EXOC8, RAB25, DCTN2, PHLDA2, RAB18, VAPA, XPO7, KNTC1, TJP2, HIP1R, RAP1GDS1, PRKAB1, WDFY3, VPS39, HAX1, SFT2D2, TNFAIP8, EXOC2, SH3GL2, PPP1CA, CLTA, IST1, SH3GLB2, ARHGAP18,
COPE, LEMD3, PGAM5, COG3, HIP1, CHMP4B, MYOF, UNC93B1, GOSR1, RPS6KA1, KLC4, TRAPPC3, WDFY1, DYNLRB1, CUX1, COPB1, ACAP2, CDC42BPB, CSNK1D, TBC1D10B, HAUS3, LRBA, RALA, ARHGEF10L, BNIP1,
RAP2B, GBF1, PPM1B, GOLPH3, RIC8A, STX18

Set: CHMP6
charged multivesicular body protein 6. This gene encodes a member of the chromatin-modifying protein/charged multivesicular body protein family. Proteins in this family are part of the ESCRT-III (endosomal sorting complex required for transport III) which degrades surface receptors, and in biosynthesis of endosomes. [provided by RefSeq, Mar 2012] (NCBI Entrez Gene Database, 79643)
Link: http://www.ncbi.nlm.nih.gov/gene/79643
